Organism: Mus musculus
Source: Alliance of Genome Resources curated wild-type expression
Aspect: anatomical structure
Further genes annotated only to more specific terms: 1246

Genes expressed here (19):
- Acta2 (actin alpha 2, smooth muscle, aorta): (TS23, immunohistochemistry) PMID:23649798
- Adamts10 (ADAM metallopeptidase with thrombospondin type 1 motif 10): (TS23, RNA in situ) PMID:15355968
- Ccn2 (cellular communication network factor 2): (TS20, RNA in situ) PMID:12712324; (TS26, RNA in situ) PMID:12712324; 2 more
- Col27a1 (collagen, type XXVII, alpha 1): (TS22, immunohistochemistry) PMID:17331945; (TS22, RNA in situ) PMID:17331945
- Efnb2 (ephrin B2): (TS22, knock-in reporter) PMID:22354871; (TS22, knock-in reporter) PMID:23649798; 3 more
- Ephb1 (Eph receptor B1): (TS23, immunohistochemistry) PMID:23649798
- Ephb4 (Eph receptor B4): (TS22, knock-in reporter) PMID:23649798
- Gja4 (gap junction protein, alpha 4): (TS26, immunohistochemistry) PMID:26079578
- Gja5 (gap junction protein, alpha 5): (TS25, knock-in reporter) PMID:26821948; (TS20, knock-in reporter) PMID:26821948
- Hspg2 (perlecan (heparan sulfate proteoglycan 2)): (TS21, RNA in situ) PMID:9337134
- Jag1 (jagged 1): (TS20, RNA in situ) PMID:10556292
- Myocd (myocardin): (TS24, RNA in situ) PMID:12640126
- Notch1 (notch 1): (TS13, immunohistochemistry) PMID:17685488
- Nrp1 (neuropilin 1): (TS15, immunohistochemistry) PMID:23649798; (TS17, RNA in situ) PMID:18489001; 1 more
- Pkhd1 (polycystic kidney and hepatic disease 1): (TS23, RNA in situ) PMID:12191969
- Ptprb (protein tyrosine phosphatase receptor type B): (TS23, knock-in reporter) PMID:17360632
- Synj2bp (synaptojanin 2 binding protein): (TS19, immunohistochemistry) PMID:24025447
- Tgfbr1 (transforming growth factor, beta receptor I): (TS23, immunohistochemistry) PMID:9879710; (TS22, immunohistochemistry) PMID:9879710; 7 more
- Tgfbr2 (transforming growth factor, beta receptor II): (TS19, immunohistochemistry) PMID:9879710; (TS20, immunohistochemistry) PMID:9879710; 5 more

Structure: arterial blood vessel
Identifier: EMAPA:35144
Parent terms: is a blood vessel; part of arterial system
Child terms with annotated genes: aorta (1147); arteriole (9); artery (260)
